# N-nitroso(di-n-propyl)amine

Organism: Homo sapiens
Source: Harmonizome dataset CTD Gene-Chemical Interactions
Set type: chemical
Association: gene-chemical associations by manual literature curation
Measurement: association by literature curation

A nitroso compound that has formula C6H14N2O. (Chemical Entities of Biological Interest Ontology, CHEBI_82358)

Genes (7):
CYP2E1, CYB5A, CYB5B, CYP2A6, POR, CYP2B6, CYP3A4

Link: http://ctdbase.org/detail.go?type=chem&acc=C013161
